keratoconus
Xenopus tropicalis, Alliance of Genome Resources disease annotations

A corneal disease characterized by structural changes within the cornea causing it to thin and change, leading to a protruding conical shape.

Identifier: DOID:10126
Synonyms: conical cornea
Parent terms: is a corneal disease
Evidence codes: IEA electronic annotation

Associated genes (12):
- mmp2 (matrix metallopeptidase 2): marker via orthology, IEA based on MMP2 (Hsa)
- kera (keratocan): marker via orthology, IEA based on KERA (Hsa)
- ppip5k2 (diphosphoinositol pentakisphosphate kinase 2): implicated via orthology, IEA based on Ppip5k2 (Mmu)
- pon2 (paraoxonase 2): marker via orthology, IEA based on PON1 (Hsa)
- bmp4 (bone morphogenetic protein 4): marker via orthology, IEA based on BMP4 (Hsa)
- LOC105946938 (interleukin-1 beta-like): implicated via orthology, IEA based on IL1B (Hsa)
- fga (fibrinogen alpha chain): marker via orthology, IEA based on FGA (Hsa)
- vsx1 (visual system homeobox 1): implicated via orthology, IEA based on VSX1 (Hsa), Vsx1 (Mmu)
- cntf (ciliary neurotrophic factor): marker via orthology, IEA based on CNTF (Hsa)
- bdnf (brain-derived neurotrophic factor): marker via orthology, IEA based on BDNF (Hsa)
- hgf (hepatocyte growth factor): implicated via orthology, IEA based on HGF (Hsa)
- il1b (interleukin 1 beta): implicated via orthology, IEA based on IL1B (Hsa)
